Organism: Homo sapiens
Source: Enrichr library Rare Diseases GeneRIF Gene Lists
Set type: genes associated with a disease
Resource: https://www.ncbi.nlm.nih.gov/gene/about-generif

Genes (14):
- ADAMTS8 (ADAM metallopeptidase with thrombospondin type 1 motif 8)
- BMP5 (bone morphogenetic protein 5)
- BMP7 (bone morphogenetic protein 7)
- CCL23 (C-C motif chemokine ligand 23)
- GPX1 (glutathione peroxidase 1)
- HLA-DOA (major histocompatibility complex, class II, DO alpha)
- HLA-DQA1 (major histocompatibility complex, class II, DQ alpha 1)
- HLA-DRA (major histocompatibility complex, class II, DR alpha)
- HLA-DRB1 (major histocompatibility complex, class II, DR beta 1)
- ICAM1 (intercellular adhesion molecule 1)
- PPARGC1A (PPARG coactivator 1 alpha)
- SCN5A (sodium voltage-gated channel alpha subunit 5)
- TNFSF15 (TNF superfamily member 15)
- VCAM1 (vascular cell adhesion molecule 1)

Set: Keshan disease
